# formyltetrahydrofolate dehydrogenase activity

Organism: Caenorhabditis elegans
Source: Gene Ontology annotations
Aspect: molecular function
Evidence codes: IBA biological aspect of ancestor; IEA electronic annotation

Catalysis of the reaction: 10-formyltetrahydrofolate + H2O + NADP+ = (6S)-5,6,7,8-tetrahydrofolate + CO2 + H+ + NADPH.

Genes annotated directly (1):
- alh-3 (10-formyltetrahydrofolate dehydrogenase): enables, IEA; IBA

Identifier: GO:0016155
Parent terms: is a oxidoreductase activity, acting on the CH-NH group of donors, NAD or NADP as acceptor
